# nuclear export

Organism: Drosophila melanogaster
Source: Gene Ontology annotations
Aspect: biological process
Evidence codes: IBA biological aspect of ancestor; IDA direct assay; IEA electronic annotation; IMP mutant phenotype; ISS sequence or structural similarity; NAS non-traceable author statement

The directed movement of substances out of the nucleus.

Genes annotated directly (14):
- emb (embargoed): involved in, IDA PMID:16027171
- edl (ETS-domain lacking): involved in, IDA PMID:16027171
- Tnpo-SR (Transportin-Serine/Arginine rich): involved in, IEA
- RanGAP (Ran GTPase activating protein): involved in, IBA
- RanBP3 (Ran binding protein 3): involved in, IMP PMID:17682050
- ZC3H3 (ZC3H3): involved in, IMP PMID:19364924
- sbr (small bristles): involved in, IMP PMID:19364924
- Ran (Ran): involved in, NAS PMID:17287812
- CG10950 (uncharacterized protein): involved in, IEA
- Ns3 (Nucleostemin 3): involved in, ISS; IEA
- U2af50 (U2 small nuclear riboprotein auxiliary factor 50): involved in, IMP PMID:15200955
- Ranbp16 (Ranbp16): involved in, IEA
- Nup358 (Nucleoporin 358kD): involved in, IBA
- cdm (cadmus): involved in, NAS PMID:17287812

Complexes and other annotated entities (1):
- cdm-RanGTP complex: involved in, NAS PMID:17287812

Further genes annotated to more specific terms (76):
- sqd (squid)
- Nup98-96 (Nucleoporin 98-96kD)
- Cse1 (Chromosome segregation 1)
- SF2 (Splicing factor 2)
- Mgtor (Megator)
- Nmd3 (Nonsense-mediated mRNA 3)
- ebo (ellipsoid body open)
- Nup153 (Nucleoporin 153kD)
- CG18259 (uncharacterized protein)
- aPKC (atypical protein kinase C)
- Nup93-1 (Nucleoporin 93kD-1)
- Hph (HIF prolyl hydroxylase)
- Rae1 (Rae1)
- Nup133 (Nucleoporin 133kD)
- Moe (Moesin)
- Nxt1 (NTF2-related export protein 1)
- Mys45A (Mystery 45A)
- Ref2 (RNA and export factor binding protein 2)
- thoc7 (thoc7)
- Sgf11 (SAGA associated factor 11kDa)
- LTV1 (LTV1 ribosome biogenesis factor)
- Gle1 (Gle1 RNA export mediator)
- Nup188 (Nucleoporin 188kDa)
- Nup93-2 (Nucleoporin 93kD-2)
- PCID2 (PCI domain-containing protein 2)
- Torsin (torsin)
- CG11123 (uncharacterized protein)
- Ranbp21 (Ranbp21)
- dsx-c73A (doublesex cognate 73A)
- Arp3 (Actin-related protein 3)
- thoc6 (thoc6)
- CG12782 (uncharacterized protein)
- Nup160 (Nucleoporin 160kD)
- CCDC53 (Coiled-coil domain containing 53)
- Hel25E (Helicase at 25E)
- Ref1 (RNA and export factor binding protein 1)
- CG43711 (uncharacterized protein)
- mbo (members only)
- eIF6 (eukaryotic translation initiation factor 6)
- Nup75 (Nucleoporin 75kD)
- e(y)2b (enhancer of yellow 2b)
- CG8149 (uncharacterized protein)
- CG9915 (uncharacterized protein)
- Sem1 (Suppressor of exocyst mutations 1)
- wash (washout)
- tho2 (tho2)
- CG6961 (uncharacterized protein)
- thoc5 (thoc5)
- Phax (Phosphorylated adaptor for RNA export)
- FAM21 (Family with sequence similarity 21)
- Arpc1 (Actin-related protein 2/3 complex, subunit 1)
- Nup154 (Nucleoporin 154kD)
- CG7907 (uncharacterized protein)
- tex (tex)
- Cbp80 (cap binding protein 80)
- cpa (capping protein alpha)
- e(y)2 (enhancer of yellow 2)
- Ns2 (Nucleostemin 2)
- SWIP (Strumpellin and WASH-interacting protein)
- Ran-like (Ran-like)
- Clbn (Caliban)
- Nup62 (Nucleoporin 62kD)
- Nup107 (Nucleoporin 107kD)
- Cbp20 (cap binding protein 20)
- Hpr1 (Hpr1)
- Strump (Strumpellin)
- xmas (xmas)
- Nup214 (Nucleoporin 214kD)
- cpb (capping protein beta)
- Dbp80 (Dead box protein 80)
- nxf2 (nuclear RNA export factor 2)
- Nxf3 (Nuclear export factor 3)
- Vhl (von Hippel-Lindau)
- CG42390 (uncharacterized protein)
- CG14712 (uncharacterized protein)
- CG10903 (uncharacterized protein)

Identifier: GO:0051168
Synonyms: export from nucleus; nucleus export; substance nuclear export
Parent terms: is a nucleocytoplasmic transport
Child terms with annotated genes: ribosomal subunit export from nucleus (13); RNA export from nucleus (55); protein export from nucleus (15); nuclear envelope budding (11)
